# ZNF804B (zinc finger protein 804B)

Organism: Homo sapiens
Source: ChEA3 tissue library, prostate
Content: genes co-expressed with the factor in samples of this tissue

Co-expressed genes (300):
MTATP6P18, ZNF733P, ADAM6, GRIA4, RP11-810K23.6, CDY18P, MTCO1P47, ZNF479, SKINT1L, TEX47, MTND5P7, ZNF734P, OR10R3P, OR4A42P, OR4A19P, RP11-1360M22.2, MTCYBP13, OR4A47, RP11-846F4.14, OR8U1, MTND4P2, MTATP6P4, RP11-197B12.1, RP11-1217F2.21, TSPY9,
OR5W1P, RP11-294C11.3, AC171558.1, MAGEA11, NOTCH2P1, RP11-570J4.1, DHRS2, OR4N4, USP9YP33, RP11-1217F2.18, OR10T1P, AC136616.1, TFAP2D, AP001425.14, RP11-294C11.9, ZNF355P, USP9YP31, HLA-DRB9, EIF4HP1, IGHV3-35, SLC6A10P, OR4K11P, CNGA2, AC103563.2, CLEC2A,
IGHVII-1-1, AC103563.3, FSTL5, IGHD3OR15-3A, IGHD3OR15-3B, IGHV3-33-2, NEUROD4, IGHVIII-38-1, BTNL2, IGHD2OR15-2A, IGHD2OR15-2B, CYCSP41, MRPL48P1, USP9YP36, AC000374.1, MTCYBP24, FAM30C, MTND2P13, OR4A41P, IGHVIV-44-1, RP11-294C11.11, RP11-321E2.2, IGHV7-40, DSCR4, CBLN2,
CA10, OR4K6P, NPM1P27, CH17-60O17.6, RP11-570J4.2, ADAM30, COL6A5, IGHVII-44-2, RP11-145O15.2, RP11-740C1.2, CYP4F32P, MUCL3, CDH18, SPEM1, FREM3, RNASEH1P2, MC2R, RP11-104C4.6, IGHVII-46-1, TSPY10, OR1I1, IGHVII-30-1, PCDHB7, OR4B1, AC008268.2,
AIFM1P1, IGHVII-31-1, AIRE, OR8K4P, MTND4P5, OR10A7, IGHV3-47, ID4, CYSLTR1, AC103563.4, KCNK13, SUB1P1, RP11-1109M24.12, PACRGL, OR7A10, RNASEH1P1, SPAM1, TSPY7P, CDH12, OR1G1, OR4N3P, ST8SIA3, ZNF725P, OR4A4P, TDRD15,
RP11-294C11.1, DOCK11P1, TBC1D8B, RXFP2, RP11-218E15.1, SNX18P14, RP11-632K21.7, OR4C15, SLC25A15P4, OR2F1, OR4F6, AE000660.4, CHRM4, ANKRD26P3, CFAP54, FTH1P9, REXO1L1P, TEX19, GABRA6, OR2J1, MTND2P6, DAZ4, ASCL1, RP11-548K12.8, MTCO1P23,
OR7E19P, FRG2JP, WDR87, RPL12P16, OR52X1P, BNIP3P32, OR4N2, SOWAHD, OR10K1, OR5I1, TSPY4, PCDH7, SCN10A, ATP11C, MTND2P4, OR4A8, GOLGA6L16P, ADGRL2, ARMH4, DSCR8, RHEBP2, RP11-342L8.2, RP11-572H4.1, PRR20A, PRR20B,
PRR20D, PRR20E, RP11-47I22.4, RP11-555K12.2, CTA-369K23.1, KLHL33, OR4M2, OR5BC1P, SALL1P1, CTD-3145H4.1, OR4A15, TMEM202, OR4Q1P, OR4X2, NPVF, LY6L, NPAP1P6, FTO, MAB21L3, AC009299.4, NF1P6, INTS4P1, TRIM22, IGHVII-33-1, OR5D17P,
VN1R31P, RP11-234B24.5, OR10C1, VN1R71P, KPNA5, PCDH15, PNMA5, OR2J3, OR5B1P, IGHVIII-20-2, OR4A14P, SPATA31B1P, OR5J1P, AB019438.66, LRTM3, AC006326.3, CICP24, OR6C5P, DDX3P3, OR6K6, NMNAT1P5, SULT1B1, OR8I1P, LINGO2, OPALIN,
OR2N1P, GPR139, SPEM2, OR10K2, AC007318.5, RP11-638L3.4, THAP12P5, CDY19P, RBPJP7, ASTN2, OPCML, ROCK1P1, RP11-511P7.4, ZNF72BP, OR10J9P, IGHV7-34-1, SLC17A6, GABRG2, BSNDP1, OR4C9P, THAP12P8, KCNA1, AC105443.2, ERVW-2, IGHV3-41,
VSTM2A, OR11I1P, SLC9A3P2, RIMBP3, MKRN4P, OR7A1P, TRIM60P16, ATP5MC1P1, SRRM4, RP11-294C11.8, ADAMTSL3, HTN3, MTCYBP20, MGAT4C, TPTE, OR5V1, GRIN2B, CTD-2533K21.3, ROBO2, RP11-67H24.1, PCDHB8, NPAP1P4, NCAN, STRA8, WDPCP,
SHISA8, ZP4, RP11-344E13.1, HTN1, GOLGA6L11P, MTND1P15, MRGPRX2, STARD8, DNAJA1P1, SHISA9, VN1R35P, SMCHD1, RP11-809F4.4, UGT8, RP11-9L18.2, OR10R2, OR52L2P, OR7G2, PRSS30P, HYAL6P, RP11-59E19.3, OR4A6P, OR56A3, RP11-90K18.1, OR9G3P
